W-7
Homo sapiens, Probes & Drugs

Targets (25):
- CYP1A2 (cytochrome P450 family 1 subfamily A member 2): biochemical pActivity 5.5
- THPO (thrombopoietin): biochemical pActivity 4.7
- MEN1 (menin 1): biochemical pActivity 4.65
- PMP22 (peripheral myelin protein 22): biochemical pActivity 4.17
- CHRM1 (cholinergic receptor muscarinic 1): biochemical pActivity 5.12
- ALDH1A1 (aldehyde dehydrogenase 1 family member A1): biochemical pActivity 4.4
- LMNA (lamin A/C): biochemical pActivity 4.45
- LEF: biochemical pActivity 4.6
- CYP2D6 (cytochrome P450 family 2 subfamily D member 6 (gene/pseudogene)): biochemical pActivity 4.75
- FFP: biochemical pActivity 4.2
- NPSR1 (neuropeptide S receptor 1): biochemical pActivity 5.0
- FTL (ferritin light chain): biochemical pActivity 4.4
- NFO: biochemical pActivity 5.5
- TP53 (tumor protein p53): biochemical pActivity 4.6
- TSHR (thyroid stimulating hormone receptor): biochemical pActivity 4.5
- GMNN (geminin DNA replication inhibitor): biochemical pActivity 4.8
- CYP2C9 (cytochrome P450 family 2 subfamily C member 9): biochemical pActivity 5.2
- SCN1A (sodium voltage-gated channel alpha subunit 1): biochemical pActivity 4.92
- THRB (thyroid hormone receptor beta): biochemical pActivity 7.95
- SCN3A (sodium voltage-gated channel alpha subunit 3): biochemical pActivity 4.92
- CYP2C19 (cytochrome P450 family 2 subfamily C member 19): biochemical pActivity 7.35
- CYP3A4 (cytochrome P450 family 3 subfamily A member 4): biochemical pActivity 5.5
- SCN2A (sodium voltage-gated channel alpha subunit 2): biochemical pActivity 4.92
- KMT2A (lysine methyltransferase 2A): biochemical pActivity 4.65
- CALM: biochemical pActivity 5.03
